Disease: geroderma osteodysplasticum
Species: Drosophila melanogaster
Database: Alliance of Genome Resources disease annotations
Description: A syndrome characterized by lax and wrinkled skin, progeroid features, hip dislocation, joint laxity, severe short stature/dwarfism, severe osteoporosis, vertebral abnormalities and spontaneous fractures, and developmental delay and mild intellectual deficit that has material basis in homozygous or compound heterozygous mutation in GORAB on 1q24.2.
Identifier: DOID:0111266
Synonyms: geroderma osteodysplastica; geroderma osteodysplastica hereditaria; gerodermia osteodysplastica; GO; GORAB-RELATED CONDITION; Walt Disney dwarfism
Parent terms: is a autosomal recessive disease; is a bone disease; is a syndrome; is a Genetic Skin Diseases; is a Dwarfism
Evidence codes: IEA electronic annotation

Associated genes (1):
- Gorab (Golgin, RAB6 interacting): implicated via orthology, IEA based on GORAB (Hsa)
